Organism: Homo sapiens
Source: DSigDB
Evidence: text mining of abstracts

Genes named with it (13):
- BBS9 (Bardet-Biedl syndrome 9): PMID 22511287, 20334174, 21313809, 20005658, 23519740, 22210095
- BDNF-AS (BDNF antisense RNA): PMID 23313564, 24562062, 23507186, 20159945, 20159945, 23406189
- CDT1 (chromatin licensing and DNA replication factor 1): PMID 21312289, 21312289, 23931269, 23931269, 20110084
- CYGB (cytoglobin): PMID 22098230, 23965782, 20658791, 21979923, 20394185, 20107296
- CYP2C8 (cytochrome P450 family 2 subfamily C member 8): PMID 23771193, 24989060, 21068650, 23965782, 20658791, 21979923
- DDR2 (discoidin domain receptor tyrosine kinase 2): PMID 22147842, 21981548, 19896719, 22121997, 20108200, 21768799
- HTR4 (5-hydroxytryptamine receptor 4): PMID 24667547, 24667547, 24154699, 24154699, 23916504, 23916504
- HTT (huntingtin): PMID 22235148, 20940733, 20159945, 23570736, 20110084, 22012473
- MAOB (monoamine oxidase B): PMID 22955008, 21868065, 20680187, 23905404, 22171584, 24153222
- MTR (5-methyltetrahydrofolate-homocysteine methyltransferase): PMID 23783007, 22751087, 22652162, 24183087, 20829083
- NGF (nerve growth factor): PMID 23425965, 22915527, 23507186, 23568255, 23522402
- PLXNA3 (plexin A3): PMID 22086746, 23169685, 22751087, 24154699, 22452526
- TSPAN1 (tetraspanin 1): PMID 22235148, 23245538, 23570736, 21715530, 24346757, 23588599

Compound: DULOXETINE HYDROCHLORIDE
